Organism: Homo sapiens
Source: miEAA, miRWalk GO mature

microRNAs (43):
hsa-miR-16-5p, hsa-miR-103a-3p, hsa-miR-451a, hsa-miR-423-3p, hsa-miR-148b-3p, hsa-miR-484, hsa-miR-25-3p, hsa-miR-15a-5p, hsa-miR-320a-3p, hsa-miR-122-5p, hsa-miR-18a-3p, hsa-miR-26b-5p, hsa-miR-378a-5p, hsa-miR-124-3p, hsa-miR-185-5p, hsa-miR-93-5p, hsa-miR-324-5p, hsa-miR-30a-5p, hsa-miR-146a-5p, hsa-miR-375-3p, hsa-miR-215-5p, hsa-let-7b-5p, hsa-miR-100-5p, hsa-miR-3181, hsa-miR-151a-3p,
hsa-miR-26a-5p, hsa-miR-1914-3p, hsa-miR-92a-3p, hsa-miR-324-3p, hsa-miR-598-3p, hsa-miR-21-5p, hsa-miR-877-3p, hsa-miR-199b-5p, hsa-miR-1226-3p, hsa-let-7e-5p, hsa-miR-335-5p, hsa-miR-296-3p, hsa-miR-34a-5p, hsa-miR-505-5p, hsa-miR-1260b, hsa-miR-378a-3p, hsa-miR-615-3p, hsa-miR-192-5p

microRNA set: GO0004864 protein phosphatase inhibitor activity
